Gene set: Adenocarcinoma Of Esophagus
Species: Homo sapiens
Database: Enrichr library PhenGenI Association 2021
Set type: genes mapped to variants associated with a trait
Resource: https://www.ncbi.nlm.nih.gov/gap/phegeni

Genes (36):
ACTR3B, ALDH1A2, AQP9, ASZ1, BARX1, BCL3, CEACAM16, CFTR, CRTC1, DPP6, FENDRR, FOXP1, GATA6-AS1, GDF7, GLULP5, GOLIM4, HECW1, HMGB1P36, HMGN2P26, HTR3C, HTR3C2P, KHDRBS2, LDAH, LINC00208, LINC00917,
MSRA, MTRNR2L9, PLCL1, PTPDC1, RBBP4P3, RNU7-17P, SATB2, SPARCL1, TBX5, TMOD1, TPPP
